PMC6747262 F1
Homo sapiens, Enrichr library PFOCR Pathways 2023

Study: PMC6747262
Set type: genes read from a pathway figure of a published paper
Resource: https://pfocr.wikipathways.org/

Genes (10):
- AGO2 (argonaute RISC catalytic component 2)
- ATM (ATM serine/threonine kinase)
- ATR (ATR checkpoint kinase)
- ATRIP (ATR interacting protein)
- BRCA1 (BRCA1 DNA repair associated)
- PARP1 (poly(ADP-ribose) polymerase 1)
- PARP2 (poly(ADP-ribose) polymerase 2)
- RAD17 (RAD17 checkpoint clamp loader component)
- RAD51 (RAD51 recombinase)
- WEE1 (WEE1 G2 checkpoint kinase)
